interleukin-28 receptor complex (GO:0032002)
Mus musculus, miEAA, GO Annotations indirect mature

microRNAs (2):
mmu-miR-329-3p, mmu-miR-362-3p
